Organism: Homo sapiens
Source: Harmonizome dataset PFOCR Pathway Figure Associations 2023
Set type: pathway

Genes (11):
- GSK3B (glycogen synthase kinase 3 beta)
- AKR1C2 (aldo-keto reductase family 1 member C2)
- MTDH (metadherin)
- MET (MET proto-oncogene, receptor tyrosine kinase)
- DPYD (dihydropyrimidine dehydrogenase)
- HMOX1 (heme oxygenase 1)
- BNIP3 (BCL2 interacting protein 3)
- ALDH3A1 (aldehyde dehydrogenase 3 family member A1)
- LEF1 (lymphoid enhancer binding factor 1)
- MYC (MYC proto-oncogene, bHLH transcription factor)
- ABCC11 (ATP binding cassette subfamily C member 11)

Set: PMC2747034__F1
MTDH/AEG-1 promotes tumor progression through the integration of multiple signaling pathways (Pathway Figure Optical Character Recognition, )
Study: PMC2747034
Link: https://pfocr.wikipathways.org/figures/PMC2747034__F1.html
